Organism: Rattus norvegicus
Source: Rat Genome Database disease ontology annotations
Evidence codes: ISO sequence orthology

Genes annotated directly (1):
- Frmd5 (FERM domain containing 5): ISO from OMIM; ISO from ClinVar PMID:25741868

Disease: neurodevelopmental disorder with eye movement abnormalities and ataxia
An autosomal dominant intellectual developmental disorder that is characterized by global developmental delay apparent from infancy and that has material basis in heterozygous mutation in the FRMD5 gene on chromosome 15q15. Affected individuals show delayed walking with an unsteady gait, variably impaired intellectual development, learning disabilities, and speech difficulties.
Identifier: DOID:0081275
Synonyms: FRMD5-related condition; NEDEMA
Parent terms: is a autosomal dominant intellectual developmental disorder; is a Ataxia; is a Eye Abnormalities
